Relations of Homo sapiens CTAGE1 in MSigDB transcription factor motif sets, through Pathway Commons

CTAGE1 has its expression controlled by CEBPA; HNF4A; NHLH1; PAX4.